Rheaume et al.Nat Commun.6, Retina
Mus musculus, CellMarker 2.0

Cell Ontology: CL:0000740
Papers: Single cell transcriptome profiling of retinal ganglion cells identifies cellular subtypes. Nature communications 2018 (PMID 30018341)
Tissue: Retina
Condition: normal

Marker genes (21):
- Ifi35 (interferon-induced protein 35): single-cell sequencing (PMID 30018341)
- Bmpr1b (bone morphogenetic protein receptor, type 1B): single-cell sequencing (PMID 30018341)
- Btc (betacellulin, epidermal growth factor family member): single-cell sequencing (PMID 30018341)
- Psmb9 (proteasome (prosome, macropain) subunit, beta type 9 (large multifunctional peptidase 2)): single-cell sequencing (PMID 30018341)
- Cav1 (caveolin 1, caveolae protein): single-cell sequencing (PMID 30018341)
- Ska3 (spindle and kinetochore associated complex subunit 3): single-cell sequencing (PMID 30018341)
- Alg10 (ALG10 alpha-1,2-glucosyltransferase): single-cell sequencing (PMID 30018341)
- Pdlim5 (PDZ and LIM domain 5): single-cell sequencing (PMID 30018341)
- Mlip (muscular LMNA-interacting protein): single-cell sequencing (PMID 30018341)
- Nr2f1 (nuclear receptor subfamily 2, group F, member 1): single-cell sequencing (PMID 30018341)
- Chrdl1 (chordin-like 1): single-cell sequencing (PMID 30018341)
- Irf2 (interferon regulatory factor 2): single-cell sequencing (PMID 30018341)
- Rbks (ribokinase): single-cell sequencing (PMID 30018341)
- Gpc5 (glypican 5): single-cell sequencing (PMID 30018341)
- 1700003F12Rik (RIKEN cDNA 1700003F12 gene): single-cell sequencing (PMID 30018341)
- Nmi (N-myc (and STAT) interactor): single-cell sequencing (PMID 30018341)
- Areg (amphiregulin): single-cell sequencing (PMID 30018341)
- Bst2 (bone marrow stromal cell antigen 2): single-cell sequencing (PMID 30018341)
- Scml2 (Scm polycomb group protein like 2): single-cell sequencing (PMID 30018341)
- Oasl2 (2'-5' oligoadenylate synthetase-like 2): single-cell sequencing (PMID 30018341)
- S100z (S100 calcium binding protein, zeta): single-cell sequencing (PMID 30018341)
